attachment of spindle microtubules to kinetochore
Nakaseomyces glabratus CBS 138, Gene Ontology annotations

The process in which spindle microtubules become physically associated with the proteins making up the kinetochore complex.

Identifier: GO:0008608
Synonyms: attachment of spindle microtubules to chromosome; kinetochore-microtubule attachment; microtubule anchoring at kinetochore; spindle chromosome attachment; spindle kinetochore attachment
Parent terms: is a cell cycle process; part of metaphase chromosome alignment
Child terms with annotated genes: sister chromatid biorientation (6); attachment of mitotic spindle microtubules to kinetochore (9); attachment of meiotic spindle microtubules to kinetochore (4)
Aspect: biological process
Evidence codes: IEA electronic annotation

Genes annotated directly (1):
- CAGL0M13079g: acts upstream of or within, IEA

Further genes annotated to more specific terms (11):
CAGL0D02684g, CAGL0E05720g, CAGL0H09438g, CAGL0I07029g, CAGL0I08899g, CAGL0J01507g, CAGL0J11638g, CAGL0M09559g, HHT1, HHT2, HHT3
